ferroxidase activity
Danio rerio, Gene Ontology annotations

Catalysis of the reaction: 4 Fe2+ + 4 H+ + O2 = 4 Fe3+ + 2 H2O.

Identifier: GO:0004322
Parent terms: is a oxidoreductase activity, acting on metal ions, oxygen as acceptor
Aspect: molecular function
Evidence codes: IBA biological aspect of ancestor; IEA electronic annotation

Genes annotated directly (4):
- hephl1a (hephaestin like 1a): enables, IEA; IBA
- fthl30 (ferritin, heavy polypeptide-like 30): enables, IEA
- fxn (frataxin): enables, IEA
- hephl1b (hephaestin like 1b): enables, IEA
